GO term: intestinal cholesterol absorption
Species: Drosophila melanogaster
Database: Gene Ontology annotations
Description: Uptake of cholesterol into the blood by absorption from the small intestine.
Identifier: GO:0030299
Parent terms: is a intestinal lipid absorption; part of lipid digestion
Aspect: biological process
Evidence codes: IBA biological aspect of ancestor; IMP mutant phenotype

Genes annotated directly (2):
- Npc1b (Niemann-Pick type C-1b): involved in, IMP PMID:17339027; IBA
- Npc1a (Niemann-Pick type C-1a): involved in, IBA
